Organism: Xenopus laevis
Source: Gene Ontology annotations
Aspect: biological process
Evidence codes: IEA electronic annotation

Genes annotated directly (2):
- sclt1.L (sodium channel and clathrin linker 1 L homeolog): acts upstream of or within, IEA
- sclt1.S (sodium channel and clathrin linker 1 S homeolog): acts upstream of or within, IEA

GO term: clustering of voltage-gated sodium channels
The process in which voltage-gated sodium channels become localized together in high densities. In animals, nodes of Ranvier differ dramatically from internodal axonal regions in very high densities of voltage-dependent sodium (Nav) channels responsible for the rapid, inward ionic currents that produce membrane depolarization.
Identifier: GO:0045162
Synonyms: clustering of voltage gated sodium channels; clustering of voltage-dependent sodium channels; Nav channel clustering; voltage-gated sodium channel clustering
Parent terms: is a neuronal ion channel clustering
